regulation of Wnt signaling pathway (GO:0030111)
Caenorhabditis elegans, WormEnrichr library GO Biological Process 2018

Set type: genes annotated to a Gene Ontology biological process

Genes (11):
apr-1, axl-1, cacn-1, eel-1, gsk-3, mig-14, mig-21, mom-1, mtm-6, plr-1, pry-1
